Phenotype: abnormal negative regulation of premeiotic DNA replication initiation resulting in complete rereplication
Species: Schizosaccharomyces pombe
Database: PomBase single-locus phenotype annotations
Description: A regulation phenotype in which negative regulation of the initiation of premeiotic DNA replication is abnormal, resulting in one or more rounds of rereplication of the entire genome.
Identifier: FYPO:0004759
Synonyms: abnormal negative regulation of initiation of premeiotic DNA replication, resulting in complete rereplication; abnormal negative regulation of premeiotic DNA replication initiation resulting in complete re-replication
Parent terms: is a abnormal negative regulation of premeiotic DNA replication initiation

Genes whose perturbation gives this phenotype (1):
- cdc13 (G2/M B-type cyclin Cdc13): cdc13+ (wild_type, Knockdown, Flow cytometry data) PMID:25891897
